Organism: Homo sapiens
Source: Harmonizome dataset PFOCR Pathway Figure Associations 2024
Set type: pathway
Association: protein-pathway associations extracted from figures in published literature
Measurement: association by literature curation

Genes (20):
- CACNB2 (calcium voltage-gated channel auxiliary subunit beta 2)
- GNAI1 (G protein subunit alpha i1)
- ATF1 (activating transcription factor 1)
- GNAI3 (G protein subunit alpha i3)
- IKZF1 (IKAROS family zinc finger 1)
- CXCR4 (C-X-C motif chemokine receptor 4)
- MPRIP (myosin phosphatase Rho interacting protein)
- KCNC2 (potassium voltage-gated channel subfamily C member 2)
- ADRA2A (adrenoceptor alpha 2A)
- RHOC (ras homolog family member C)
- GALR3 (galanin receptor 3)
- RGS3 (regulator of G protein signaling 3)
- SRGAP3 (SLIT-ROBO Rho GTPase activating protein 3)
- MT1E (metallothionein 1E)
- TP63 (tumor protein p63)
- PAK3 (p21 (RAC1) activated kinase 3)
- CDC42 (cell division cycle 42)
- PLEC (plectin)
- FPR2 (formyl peptide receptor 2)
- IKZF4 (IKAROS family zinc finger 4)

Gene list: PMC3146975__F3
Coordinate Regulation of mRNA Decay Networks by GU-rich Elements and CELF1 (Pathway Figure Optical Character Recognition, )
Study: PMC3146975
Link: https://pfocr.wikipathways.org/figures/PMC3146975__F3.html
